sandestig-stefanova syndrome
Homo sapiens, GenCC gene-disease validity submissions

Identifier: MONDO:0032926

Genes (1):
- NUP188 (nucleoporin 188): moderate (autosomal recessive, Ambry Genetics); definitive (autosomal recessive, ClinGen) PMID:32021605 PMID:32211895; strong (autosomal recessive, Labcorp Genetics (formerly Invitae)) PMID:32021605 PMID:32275884; limited (unknown, Labcorp Genetics (formerly Invitae)) PMID:21282601 PMID:25363768; 3 more
